Organism: Rattus norvegicus
Source: miEAA, MNDR mature

microRNAs (8):
- rno-miR-138-5p
- rno-miR-466b-5p
- rno-miR-125a-5p
- rno-miR-146a-5p
- rno-let-7b-5p
- rno-miR-132-3p
- rno-miR-10b-5p
- rno-miR-193a-3p

microRNA set: Sleep deprivation
